PMC9601604-NIHMS1841143-supplement-SuppTable-3.xlsx-shared upregulated-Genes Upregulated In The Absence Of FOXO3 In GSCs And Aged NSCs FOXO3
Homo sapiens, Enrichr library Rummagene transcription factors

Study: PMC9601604
Set type: gene sets mined from supplementary tables of open-access papers
Resource: https://rummagene.com/

Genes (574):
ABCB9, ABHD14A, ABRACL, ACP2, ACSBG1, ACTB, ADCYAP1R1, ADI1, ADM, AIF1L, ALDH7A1, AMDHD2, ANAPC11, AP1S1, AP1S2, AP3S1, APIP, APLP1, APMAP, APOE, APP, APRT, ARHGEF4, ARL6IP1, ARL6IP4,
ARL6IP5, ARMCX3, ARPC1A, ARPC1B, AS3MT, ASCL1, ATF6B, ATOX1, ATP1B1, ATP1B2, ATP6AP1, ATP6AP2, ATP6V0A1, ATP6V0E1, ATP6V1G1, B3GALT6, B3GAT1, B4GAT1, BANF1, BBLN, BCAP29, BCAT2, BDH1, BEX1, BEX2,
BMP7, BNIP3L, BOC, BPGM, BPNT1, BRD7, BRI3, BSG, BTBD17, BTG2, C1GALT1C1, CA2, CACNG4, CAMK2A, CAMTA1, CBR1, CBR3, CCDC159, CCDC80, CCNE2, CD320, CD81, CD9, CDH11, CDH2,
CDK5RAP3, CFL1, CGREF1, CHCHD10, CHCHD2, CHCHD2P9, CHCHD5, CHID1, CHMP5, CHRNA1, CHST12, CHST8, CHURC1, CISD1, CISD3, CKAP4, CKB, CKMT1A, CKMT1B, CKS1B, CLN8, CLU, CMTM5, CNTFR, COA3,
COA4, COA5, COMMD4, COX14, COX16, COX4I1, COX5A, COX6A1, COX6B1, COX7A2L, COX8A, CPXM1, CRYAB, CRYM, CSPG5, CST3, CTHRC1, CTSA, CTSF, CTSZ, CTXN1, CUTA, CXCL14, DBN1, DCHS1,
DDT, DDTL, DHRS13, DOK5, DPM2, DPM3, DUT, DYNLT1, E2F5, EEF1A1, EEF1A1P5, EFCC1, EFEMP2, EID2B, EIF1AX, EIF1AY, EIF4A1, ELMO3, ENHO, ENTPD2, EOGT, EPDR1, EPN3, ERLIN2, F3,
FABP5, FABP5P3, FAM107A, FAM13C, FAM181B, FAM219A, FANCL, FAU, FBXO2, FGF1, FKBP10, FTH1, FUCA1, FUNDC2, FXYD1, FXYD3, G0S2, GAA, GATM, GCSH, GDF11, GDI1, GDPD1, GDPD2, GGH,
GM2A, GNG2, GPM6A, GPR155, GPR173, GPR37L1, GPRC5B, GPT, GPX1, GPX7, GRM3, GSN, GSTM2, GSTO1, GSTZ1, GTF2H5, GUK1, HAGHL, HAPLN1, HDHD3, HEPACAM, HES5, HES6, HEXA, HHATL,
HIGD1A, HIGD2A, HIGD2B, HINT1, HINT2, HIP1R, HOPX, HSBP1, HSPE1, HTRA1, ID1, IDH1, IER3IP1, INSIG1, ITGB4, ITGB5, ITM2B, ITPA, IZUMO4, JOSD2, KAT2B, KCNIP2, LAMTOR2, LAMTOR5, LAPTM4A,
LAPTM4B, LCAT, LDB1, LDHB, LENG8, LENG9, LHPP, LIMD2, LIPG, LIX1, LMAN2, LOXL1, LPCAT1, LRRN1, LSM2, LSM4, LSM5, LSM6, LSM7, LSP1, LYRM4, MAGED1, MAGEH1, MALSU1, MANF,
MAOB, MAPT, MBD3, MDH1, MDK, MED11, MED28, METRNL, MFAP2, MFGE8, MGST3, MIF, MLC1, MLLT11, MMP1, MOSPD3, MPHOSPH6, MRPL11, MRPL12, MRPL20, MRPL24, MRPL27, MRPL41, MRPL51, MRPL54,
MRPL55, MRPS14, MRPS24, MRPS25, MRPS28, MRPS7, MSMO1, MXD3, MXD4, MYL6, MZT1, NAA38, NAGK, NALF2, NAPRT, NAT14, NCAM1, NDP, NDRG2, NDUFA11, NDUFA13, NDUFA3, NDUFA7, NDUFA8, NDUFAB1,
NDUFB3, NDUFB6, NDUFB7, NDUFB8, NDUFB9, NDUFC1, NDUFC2, NDUFC2-KCTD14, NDUFS3, NDUFS6, NDUFS8, NDUFV1, NEDD8, NENF, NEU4, NHP2, NINJ1, NIPSNAP3A, NIPSNAP3B, NIT2, NKAIN4, NKX2-2, NME1, NOTCH4, NPC2,
NPDC1, NREP, NSG1, NT5C, NTRK2, NUDT3, NUDT8, OLIG1, OMG, OSTC, OXLD1, P3H3, PAFAH1B3, PAFAH2, PAQR8, PARD6A, PARD6G, PBXIP1, PCBP4, PCDHB11, PCDHB12, PDCL3, PDE8B, PDIA3, PDIA4,
PEA15, PEBP1, PFDN5, PFN1, PFN2, PGLS, PGPEP1, PHB1, PHPT1, PHYHIPL, PIGM, PIGX, PLEKHA1, PLEKHB1, PLOD1, PLOD2, PLXNB3, PMP22, PNKD, POLR2F, POLR2G, PON2, POU3F4, PPP1R14B, PPP1R1B,
PPP1R3G, PPT2, PRCP, PRDX1, PRDX2, PRDX5, PRELID1, PRMT6, PROCA1, PRUNE2, PSMA2, PSMB1, PSMB3, PSMB4, PSMB5, PSMB6, PSMG4, PTGDS, PTN, PTRH1, PTRHD1, PTTG1, PTTG1IP, PTTG2, PTTG3P,
PXMP2, RAB11A, RAB31, RAB34, RABAC1, RAMP2, RARB, RBP1, RCC2, REEP2, REEP5, RFTN2, RGCC, RGS19, RGS2, RGS8, RHOC, RNF170, RNF180, RNF38, RNPC3, ROMO1, RPAIN, RPL21, RPL37A,
RPL37AP8, RPLP2, RPN2, RPS15, RPS17, RPS19, RPS19BP1, RPS20, RPS21, RPS27A, RPS29, RPS7, RWDD3, S100A6, S100B, SAT2, SCAMP5, SCAND1, SCN1A, SCRG1, SDF2, SDF2L1, SDHC, SEC11C, SEC22B,
SEMA5B, SF3B5, SFT2D1, SFXN3, SKP1, SLC15A2, SLC25A29, SLC25A39, SLC26A4, SLC39A13, SLC39A6, SLC46A3, SLC50A1, SLCO1C1, SMPDL3A, SNRNP25, SNRPD1, SNRPD2, SNX1, SOD2, SPACDR, SPAG8, SPCS2, SRP9, SRSF9,
SS18L2, SSBP4, SSR1, SSR2, SSR4, STC1, STMN1, STMN3, STRADB, STUB1, SUMF1, SYBU, SYNGR1, SYNGR2, SYPL1, TAF11, TAGLN3, TAPBP, TBC1D7, TBCB, TEN1, TENM3, TEX264, THBS3, THBS4,
THRA, TIMM13, TIMM17A, TIMM17B, TIMM8B, TIMP2, TIMP4, TLCD1, TM2D3, TMA7, TMA7B, TMBIM4, TMED9, TMEM101, TMEM106C, TMEM107, TMEM141, TMEM147, TMEM160, TMEM170B, TMEM203, TMEM208, TMEM230, TMEM234, TMEM256,
TMEM38A, TMEM41A, TMEM74B, TMOD2, TMTC2, TNNT1, TPI1, TPRG1L, TRAPPC1, TRAPPC2, TRIM71, TSC22D3, TSPAN13, TSPAN15, TSPAN7, TSPO, TTC9B, TUBA1A, TUBB2A, TUBB2B, TUSC2, TXN, TXN2, TXNDC15, UBE2Q2,
UCHL1, UQCR10, UQCRH, UQCRHL, UQCRQ, UXS1, VDAC3, VEGFB, VKORC1, VMAC, VWA1, WDR83OS, WNT7B, WSCD1, XYLT2, ZCCHC12, ZCCHC18, ZCCHC3, ZCRB1, ZFP14, ZNF32, ZNF428, ZNF521, ZNHIT1
